Organism: Caenorhabditis elegans
Source: Alliance of Genome Resources disease annotations
Evidence codes: IEA electronic annotation

Associated genes (1):
- prx-13 (Peroxisomal membrane protein PEX13): implicated via orthology, IEA based on PEX13 (Hsa)

Disease: peroxisome biogenesis disorder 11B
A peroxisomal biogenesis disorder that is characterized by the overlapping phenotypes of neonatal adrenoleukodystrophy and infantile Refsum disease and that has material basis in homozygous mutation in the PEX13 gene on chromosome 2p15.
Identifier: DOID:0081439
Synonyms: PBD11B
Parent terms: is a autosomal recessive disease; is a peroxisomal biogenesis disorder
